Organism: Rattus norvegicus
Source: Alliance of Genome Resources disease annotations
Evidence codes: IEA electronic annotation

Associated genes (7):
- Col2a1 (collagen type II alpha 1 chain): implicated via orthology, IEA based on COL2A1 (Hsa), Col2a1 (Mmu)
- Hapln1 (hyaluronan and proteoglycan link protein 1): implicated via orthology, IEA based on Hapln1 (Mmu)
- Rpl10 (ribosomal protein L10): implicated via orthology, IEA based on RPL10 (Sce)
- Rpl10-ps14 (ribosomal protein L10, pseudogene 14): implicated via orthology, IEA based on RPL10 (Sce)
- Rpl10l (ribosomal protein L10 like): implicated via orthology, IEA based on RPL10 (Sce)
- Trappc2 (trafficking protein particle complex subunit 2): implicated via orthology, IEA based on TRS20 (Sce)
- Trappc2b (trafficking protein particle complex 2B): implicated via orthology, IEA based on TRS20 (Sce)

Disease: spondyloepiphyseal dysplasia congenita
A spondyloepiphyseal dysplasia characterized by disproportionate short stature (short trunk), abnormal epiphyses, and flattened vertebral bodies that has material basis in heterozygous mutation in the COL2A1 gene on chromosome 12q13.11.
Identifier: DOID:14789
Synonyms: SEDC; SED congenita; SED, congenital type; Spondyloepiphyseal dysplasia, congenital type; SPONDYLOEPIPHYSEAL DYSPLASIA TARDA, X-LINKED; SEDT
Parent terms: is a autosomal dominant disease; is a spondyloepiphyseal dysplasia
